# resistance to chemicals: decreased (polyketide)

Organism: Saccharomyces cerevisiae S288C
Source: Saccharomyces Genome Database phenotype annotations

Genes whose perturbation gives this phenotype (74):
- ACL1 (ribosomal protein chaperone ACL1): null, heterozygous diploid, systematic mutation set PMID:24360837
- AHC2 (Ahc2p): null, heterozygous diploid, systematic mutation set PMID:24360837
- APE3 (aminopeptidase Y): null, heterozygous diploid, systematic mutation set PMID:24360837
- ATG39 (Atg39p): null, heterozygous diploid, systematic mutation set PMID:24360837
- BUD6 (formin-mediated actin nucleation enhancer): null, heterozygous diploid, systematic mutation set PMID:24360837
- CDA2 (chitin deacetylase CDA2): null, heterozygous diploid, systematic mutation set PMID:24360837
- COQ11 (ubiquinone biosynthesis protein COQ11): null, heterozygous diploid, systematic mutation set PMID:24360837
- CTP1 (Ctp1p): null, heterozygous diploid, systematic mutation set PMID:24360837
- DNM1 (dynamin-related GTPase DNM1): null, heterozygous diploid, systematic mutation set PMID:24360837; null, homozygous diploid, systematic mutation set PMID:24360837
- DPB3 (DNA polymerase epsilon noncatalytic subunit): null, heterozygous diploid, systematic mutation set PMID:24360837
- DUG2 (glutamine amidotransferase subunit DUG2): null, heterozygous diploid, systematic mutation set PMID:24360837
- ECM38 (gamma-glutamyltransferase): null, heterozygous diploid, systematic mutation set PMID:24360837
- EFM2 (S-adenosylmethionine-dependent methyltransferase): null, heterozygous diploid, systematic mutation set PMID:24360837
- EFM4 (Efm4p): null, heterozygous diploid, systematic mutation set PMID:24360837
- ELO2 (fatty acid elongase ELO2): null, heterozygous diploid, systematic mutation set PMID:24360837
- EST2 (telomerase reverse transcriptase): null, heterozygous diploid, systematic mutation set PMID:24360837
- EXG1 (glucan 1,3-beta-glucosidase): null, heterozygous diploid, systematic mutation set PMID:24360837
- HAB1 (Hab1p): null, heterozygous diploid, systematic mutation set PMID:24360837
- IMH1 (Imh1p): null, heterozygous diploid, systematic mutation set PMID:24360837
- IML2 (Iml2p): null, heterozygous diploid, systematic mutation set PMID:24360837
- ISD11 (Isd11p): null, heterozygous diploid, systematic mutation set PMID:24360837
- LCB1 (serine C-palmitoyltransferase LCB1): null, heterozygous diploid, systematic mutation set PMID:24360837
- MAL33 (transcription factor MAL33): null, heterozygous diploid, systematic mutation set PMID:24360837
- MEC3 (Mec3p): null, heterozygous diploid, systematic mutation set PMID:24360837
- MGE1 (mitochondrial nucleotide exchange factor MGE1): null, heterozygous diploid, systematic mutation set PMID:24360837
- MIA40 (Mia40p): null, heterozygous diploid, systematic mutation set PMID:24360837
- MLO127 (Mlo127p): null, heterozygous diploid, systematic mutation set PMID:24360837
- MMS22 (Mms22p): null, heterozygous diploid, systematic mutation set PMID:24360837
- MRPL15 (mitochondrial 54S ribosomal protein mL57 MRPL15): null, heterozygous diploid, systematic mutation set PMID:24360837
- MSH2 (mismatch repair ATPase MSH2): null, heterozygous diploid, systematic mutation set PMID:24360837
- MSP1 (protein-degrading AAA family ATPase MSP1): null, heterozygous diploid, systematic mutation set PMID:24360837
- NKP2 (Nkp2p): null, heterozygous diploid, systematic mutation set PMID:24360837
- NPP1 (nucleotide diphosphatase/phosphodiesterase NPP1): null, heterozygous diploid, systematic mutation set PMID:24360837
- PDR3 (drug-responsive transcription factor PDR3): null, homozygous diploid, systematic mutation set PMID:24360837
- PHO23 (Pho23p): null, heterozygous diploid, systematic mutation set PMID:24360837
- PTC6 (type 2C protein phosphatase PTC6): null, heterozygous diploid, systematic mutation set PMID:24360837
- PUT7 (Put7p): null, heterozygous diploid, systematic mutation set PMID:24360837
- RAD18 (E3 ubiquitin-protein ligase RAD18): null, heterozygous diploid, systematic mutation set PMID:24360837
- RCI37 (Rci37p): null, heterozygous diploid, systematic mutation set PMID:24360837
- RPM2 (ribonuclease P): null, heterozygous diploid, systematic mutation set PMID:24360837
- RPS14A (40S ribosomal protein uS11 RPS14A): null, heterozygous diploid, systematic mutation set PMID:24360837
- RPS30A (40S ribosomal protein eS30 RPS30A): null, heterozygous diploid, systematic mutation set PMID:24360837
- RRT12 (Rrt12p): null, heterozygous diploid, systematic mutation set PMID:24360837
- RSC6 (Rsc6p): null, heterozygous diploid, systematic mutation set PMID:24360837
- RSO55 (Rso55p): null, heterozygous diploid, systematic mutation set PMID:24360837
- SAM50 (SAM complex subunit SAM50): null, heterozygous diploid, systematic mutation set PMID:24360837
- SEC72 (Sec63 complex subunit SEC72): null, heterozygous diploid, systematic mutation set PMID:24360837
- SLM5 (asparagine--tRNA ligase SLM5): null, heterozygous diploid, systematic mutation set PMID:24360837
- SPH1 (Sph1p): null, heterozygous diploid, systematic mutation set PMID:24360837
- SPO22 (Spo22p): null, heterozygous diploid, systematic mutation set PMID:24360837
- SSB1 (Hsp70 family ATPase SSB1): null, heterozygous diploid, systematic mutation set PMID:24360837
- TIM13 (protein translocase subunit TIM13): null, heterozygous diploid, systematic mutation set PMID:24360837
- TOM40 (TOM complex pore protein TOM40): null, heterozygous diploid, systematic mutation set PMID:24360837
- UBC12 (NEDD8-conjugating protein UBC12): null, heterozygous diploid, systematic mutation set PMID:24360837
- VBA2 (Vba2p): null, heterozygous diploid, systematic mutation set PMID:24360837
- WHI2 (Whi2p): null, heterozygous diploid, systematic mutation set PMID:24360837
- WSC3 (Wsc3p): null, heterozygous diploid, systematic mutation set PMID:24360837
- YBR284W (metallo-dependent hydrolase superfamily protein): null, heterozygous diploid, systematic mutation set PMID:24360837
- YBR300C: null, heterozygous diploid, systematic mutation set PMID:24360837
- YCL001W-A (uncharacterized protein): null, heterozygous diploid, systematic mutation set PMID:24360837
- YCR025C (uncharacterized protein): null, heterozygous diploid, systematic mutation set PMID:24360837
- YCR085W (uncharacterized protein): null, heterozygous diploid, systematic mutation set PMID:24360837
- YCR087C-A (uncharacterized protein): null, heterozygous diploid, systematic mutation set PMID:24360837
- YGL069C: null, heterozygous diploid, systematic mutation set PMID:24360837
- YGR182C: null, heterozygous diploid, systematic mutation set PMID:24360837
- YLR280C: null, heterozygous diploid, systematic mutation set PMID:24360837
- YLR282C: null, heterozygous diploid, systematic mutation set PMID:24360837
- YLR287C (uncharacterized protein): null, heterozygous diploid, systematic mutation set PMID:24360837
- YLR294C: null, heterozygous diploid, systematic mutation set PMID:24360837
- YLR296W (uncharacterized protein): null, heterozygous diploid, systematic mutation set PMID:24360837
- YLR297W (uncharacterized protein): null, heterozygous diploid, systematic mutation set PMID:24360837
- YLR311C: null, heterozygous diploid, systematic mutation set PMID:24360837
- YME1 (i-AAA protease YME1): null, heterozygous diploid, systematic mutation set PMID:24360837
- YME2 (Yme2p): null, homozygous diploid, systematic mutation set PMID:24360837

Parent terms: is a resistance to chemicals: decreased
